GO term: phosphoribosylaminoimidazolesuccinocarboxamide synthase activity
Species: Macaca mulatta
Database: Gene Ontology annotations
Description: Catalysis of the reaction: 5-amino-1-(5-phospho-D-ribosyl)imidazole-4-carboxylate + L-aspartate + ATP = (2S)-2-[5-amino-1-(5-phospho-beta-D-ribosyl)imidazole-4-carboxamido]succinate + ADP + 2 H+ + phosphate.
Identifier: GO:0004639
Parent terms: is a acid-amino acid ligase activity
Aspect: molecular function
Evidence codes: IBA biological aspect of ancestor; IEA electronic annotation

Genes annotated directly (2):
- A0A5F7ZRZ3: enables, IBA
- PAICS (phosphoribosylaminoimidazole carboxylase and phosphoribosylaminoimidazolesuccinocarboxamide synthase): enables, IEA; IBA
